Organism: Rattus norvegicus
Source: Reactome, Enrichment Map gene sets
Note: members projected from human orthologs

Genes (31):
Ubbl1, Fas, Birc2, Prkn, Flot2, Birc3, Peli1, Ripk1, Rps27a, Fadd, Ubc, Traf2, Flot1, Mlkl, Hsp90aa1, Stub1, Itch, Tnfsf10, Sdcbp, Cflar, Ogt, Ripk3, Tnfrsf10b, Cdc37, Tradd,
Faslg, Ube2l3, Ubb, Casp8, Pdcd6ip, Xiap

Pathway: Regulation of necroptotic cell death
Identifier: R-RNO-5675482.1
